abnormal olfactory bulb granule cell morphology
Mus musculus, Mouse Genome Informatics, Mammalian Phenotype annotations of single-gene genotypes

any structural anomaly of the main intrinsic GABAergic neuron in the granule cell layer of the main olfactory bulb; dendrites of these cells receive synaptic input from mitral and tufted cell lateral dendrites in the external plexiform layer, and have synaptic outputs on those dendrites through reciprocal dendrodendritic synapses

Identifier: MP:0009942
Synonyms: abnormal olfactory granule neuron morphology
Parent terms: is a abnormal olfactory bulb interneuron morphology; is a abnormal olfactory bulb granule cell layer morphology

Genes whose perturbation gives this phenotype (3):
- Dlx5 (distal-less homeobox 5): Dlx5<tm1Jlr>/Dlx5<tm1Jlr> PMID:12533617
- Plxnb2 (plexin B2): Plxnb2<tm1Matl>/Plxnb2<tm1Matl> PMID:23175841
- Rora (RAR-related orphan receptor alpha): Rora<sg>/Rora<sg> PMID:10321020
